Organism: Arabidopsis thaliana
Source: Gene Ontology annotations
Aspect: biological process
Evidence codes: IDA direct assay; IMP mutant phenotype

Genes annotated directly (5):
- CAD1: acts upstream of or within, IMP PMID:19095898
- GSTU13 (glutathione S-transferase tau 13): acts upstream of or within, IMP PMID:29122987
- PEN2: acts upstream of or within, IMP PMID:19095898
- PEN3: acts upstream of or within, IMP PMID:19095898
- PYK10 (Glycosyl hydrolase superfamily protein): acts upstream of or within, IDA PMID:27612205

GO term: indole glucosinolate catabolic process
The chemical reactions and pathways resulting in the breakdown of indole glucosinolates, sulfur-containing compounds that have a common structure linked to an R group derived from tryptophan.
Identifier: GO:0042344
Synonyms: indole glucosinolate breakdown; indole glucosinolate catabolism; indole glucosinolate degradation
Parent terms: is a glucosinolate catabolic process; is a indole glucosinolate metabolic process; is a indole-containing compound catabolic process
